Relations of Homo sapiens RNA5SP117 in curated interaction databases, through Pathway Commons

RNA5SP117 interacts with RIGI (BioGRID) [PMID 32513696].